Organism: Homo sapiens
Source: miEAA, GO Annotations indirect mature

microRNAs (94):
- hsa-let-7a-2-3p
- hsa-let-7a-5p
- hsa-let-7d-5p
- hsa-let-7g-3p
- hsa-miR-100-5p
- hsa-miR-101-3p
- hsa-miR-106a-5p
- hsa-miR-106b-5p
- hsa-miR-1229-5p
- hsa-miR-1238-3p
- hsa-miR-1260b
- hsa-miR-1276
- hsa-miR-130a-3p
- hsa-miR-144-3p
- hsa-miR-15a-5p
- hsa-miR-15b-5p
- hsa-miR-16-5p
- hsa-miR-17-5p
- hsa-miR-190a-3p
- hsa-miR-195-5p
- hsa-miR-196a-5p
- hsa-miR-197-5p
- hsa-miR-208a-5p
- hsa-miR-208b-5p
- hsa-miR-20a-5p
- hsa-miR-222-3p
- hsa-miR-224-3p
- hsa-miR-26b-5p
- hsa-miR-297
- hsa-miR-298
- hsa-miR-29a-3p
- hsa-miR-29c-3p
- hsa-miR-302b-5p
- hsa-miR-302d-5p
- hsa-miR-3120-3p
- hsa-miR-3132
- hsa-miR-320a-3p
- hsa-miR-328-3p
- hsa-miR-335-5p
- hsa-miR-339-5p
- hsa-miR-3606-5p
- hsa-miR-3620-3p
- hsa-miR-3646
- hsa-miR-3662
- hsa-miR-3672
- hsa-miR-3688-3p
- hsa-miR-3908
- hsa-miR-3924
- hsa-miR-423-3p
- hsa-miR-424-3p
- hsa-miR-424-5p
- hsa-miR-4311
- hsa-miR-4484
- hsa-miR-4495
- hsa-miR-455-3p
- hsa-miR-4698
- hsa-miR-4709-3p
- hsa-miR-4786-5p
- hsa-miR-484
- hsa-miR-490-5p
- hsa-miR-497-5p
- hsa-miR-500a-5p
- hsa-miR-501-5p
- hsa-miR-5011-5p
- hsa-miR-5093
- hsa-miR-520c-3p
- hsa-miR-522-3p
- hsa-miR-532-3p
- hsa-miR-545-5p
- hsa-miR-548a-3p
- hsa-miR-548ad-3p
- hsa-miR-548ar-3p
- hsa-miR-548az-3p
- hsa-miR-548e-3p
- hsa-miR-548f-3p
- hsa-miR-551b-5p
- hsa-miR-5582-3p
- hsa-miR-5584-5p
- hsa-miR-567
- hsa-miR-5696
- hsa-miR-579-3p
- hsa-miR-583
- hsa-miR-6073
- hsa-miR-6502-3p
- hsa-miR-6504-3p
- hsa-miR-664b-3p
- hsa-miR-670-3p
- hsa-miR-6780a-3p
- hsa-miR-6838-5p
- hsa-miR-6864-3p
- hsa-miR-6881-3p
- hsa-miR-7111-3p
- hsa-miR-8055
- hsa-miR-944

microRNA set: regulation of synapse structure or activity (GO:0050803)
